cell tip
Macaca mulatta, Gene Ontology annotations

The region at the end of the longest axis of a cylindrical or elongated cell.

Identifier: GO:0051286
Synonyms: cell end
Parent terms: is a cell pole
Child terms with annotated genes: growing cell tip (1)
Aspect: cellular component
Evidence codes: IEA electronic annotation

Genes annotated directly (2):
- DES (desmin): located in, IEA
- SLC32A1 (solute carrier family 32 member 1): located in, IEA

Genes annotated directly: is active in, IEA (5):
RGS7, LRIT3, GNB5, GPR179, GRM6
